response to sorbitol
Rattus norvegicus, Gene Ontology annotations

Any process that results in a change in state or activity of a cell or an organism (in terms of movement, secretion, enzyme production, gene expression, etc.) as a result of a sorbitol stimulus.

Identifier: GO:0072708
Synonyms: response to glucitol
Parent terms: is a response to carbohydrate
Child terms with annotated genes: cellular response to sorbitol (7)
Aspect: biological process
Evidence codes: IEA electronic annotation; ISO sequence orthology

Genes annotated directly (2):
- Cdt1 (chromatin licensing and DNA replication factor 1): involved in, IEA; ISO
- Kat7 (lysine acetyltransferase 7): involved in, ISO

Further genes annotated to more specific terms (7):
- Akt1 (AKT serine/threonine kinase 1)
- Map2k3 (mitogen activated protein kinase kinase 3)
- Map2k4 (mitogen activated protein kinase kinase 4)
- Map2k6 (mitogen-activated protein kinase kinase 6)
- Map2k7 (mitogen activated protein kinase kinase 7)
- Mapk13 (mitogen activated protein kinase 13)
- Pten (phosphatase and tensin homolog)
